Phenotype: decreased protein localization to protein aggregate center
Species: Schizosaccharomyces pombe
Database: PomBase single-locus phenotype annotations
Description: A cell phenotype observed in the vegetative growth phase of the life cycle in which the localization of a protein to protein aggregate centers is decreased. Protein aggregate centers are composed of chaperones and misfolded proteins, and are reversibly formed in the nucleus and cytosol to shield thermosensitive proteins from degradation until conditions allow disaggregation and refolding.
Identifier: FYPO:0007784
Synonyms: decreased protein localisation to protein aggregate centre; decreased protein localization to PAC; decreased protein localization to PACs; decreased protein localization to protein aggregate center during vegetative growth; reduced protein localization to protein aggregate center
Parent terms: is a abnormal protein localization during vegetative growth

Genes whose perturbation gives this phenotype (3):
- psi1 (DNAJ domain-containing protein Psi1): psi1delta (deletion, microscopy) PMID:33946513
- mas5 (DNAJ domain-containing protein Mas5): mas5delta (deletion, microscopy) PMID:33946513
- hsp104 (heat shock protein Hsp104): hsp104delta (deletion, microscopy) PMID:33946513
